root endodermis, root (part 2 of 4)
Oryza sativa, Plant Cell Marker DataBase

Plant Ontology: PO:0005059
Tissue: root

Markers, scrna-seq evidence, continued:
LOC_Os02g13270, LOC_Os02g13300, LOC_Os02g13530, LOC_Os02g13560, LOC_Os02g13630, LOC_Os02g13770, LOC_Os02g13890, LOC_Os02g13910, LOC_Os02g13950, LOC_Os02g13990, LOC_Os02g14059, LOC_Os02g14170, LOC_Os02g14500, LOC_Os02g14800, LOC_Os02g14860, LOC_Os02g14874, LOC_Os02g14929, LOC_Os02g15270, LOC_Os02g15310, LOC_Os02g15594, LOC_Os02g15610, LOC_Os02g15690, LOC_Os02g15750, LOC_Os02g15810, LOC_Os02g15870,
LOC_Os02g15900, LOC_Os02g15970, LOC_Os02g16450, LOC_Os02g16500, LOC_Os02g16550, LOC_Os02g16680, LOC_Os02g16809, LOC_Os02g16880, LOC_Os02g17280, LOC_Os02g17304, LOC_Os02g17370, LOC_Os02g17534, LOC_Os02g17650, LOC_Os02g17680, LOC_Os02g17990, LOC_Os02g18090, LOC_Os02g18370, LOC_Os02g18380, LOC_Os02g18390, LOC_Os02g18410, LOC_Os02g18450, LOC_Os02g18550, LOC_Os02g18660, LOC_Os02g18830, LOC_Os02g18850,
LOC_Os02g19440, LOC_Os02g19990, LOC_Os02g20280, LOC_Os02g20360, LOC_Os02g20394, LOC_Os02g20850, LOC_Os02g20860, LOC_Os02g20930, LOC_Os02g20934, LOC_Os02g20940, LOC_Os02g21080, LOC_Os02g21250, LOC_Os02g21280, LOC_Os02g21300, LOC_Os02g21660, LOC_Os02g21890, LOC_Os02g21920, LOC_Os02g21970, LOC_Os02g22020, LOC_Os02g22070, LOC_Os02g22140, LOC_Os02g22260, LOC_Os02g22480, LOC_Os02g22780, LOC_Os02g23890,
LOC_Os02g24020, LOC_Os02g24354, LOC_Os02g24598, LOC_Os02g24614, LOC_Os02g24642, LOC_Os02g25060, LOC_Os02g25780, LOC_Os02g26300, LOC_Os02g26370, LOC_Os02g26440, LOC_Os02g26650, LOC_Os02g26670, LOC_Os02g26720, LOC_Os02g26810, LOC_Os02g26814, LOC_Os02g26850, LOC_Os02g27400, LOC_Os02g27480, LOC_Os02g27620, LOC_Os02g27760, LOC_Os02g27769, LOC_Os02g27870, LOC_Os02g27960, LOC_Os02g28334, LOC_Os02g28810,
LOC_Os02g28980, LOC_Os02g29220, LOC_Os02g29340, LOC_Os02g29400, LOC_Os02g29530, LOC_Os02g29550, LOC_Os02g29774, LOC_Os02g29960, LOC_Os02g30050, LOC_Os02g30180, LOC_Os02g30210, LOC_Os02g30320, LOC_Os02g30410, LOC_Os02g30460, LOC_Os02g30470, LOC_Os02g30600, LOC_Os02g30624, LOC_Os02g30730, LOC_Os02g31150, LOC_Os02g31867, LOC_Os02g32009, LOC_Os02g32030, LOC_Os02g32110, LOC_Os02g32120, LOC_Os02g32250,
LOC_Os02g32420, LOC_Os02g32450, LOC_Os02g32469, LOC_Os02g32760, LOC_Os02g32814, LOC_Os02g32930, LOC_Os02g33140, LOC_Os02g33149, LOC_Os02g33320, LOC_Os02g33400, LOC_Os02g33420, LOC_Os02g33450, LOC_Os02g33550, LOC_Os02g33580, LOC_Os02g33710, LOC_Os02g33730, LOC_Os02g33750, LOC_Os02g33780, LOC_Os02g33820, LOC_Os02g33840, LOC_Os02g34250, LOC_Os02g34410.1, LOC_Os02g34460, LOC_Os02g34560, LOC_Os02g34570,
LOC_Os02g34580, LOC_Os02g34630, LOC_Os02g34730, LOC_Os02g34830, LOC_Os02g34884, LOC_Os02g34950, LOC_Os02g35000, LOC_Os02g35039, LOC_Os02g35060, LOC_Os02g35144, LOC_Os02g35160, LOC_Os02g35170, LOC_Os02g35220, LOC_Os02g35315, LOC_Os02g35329, LOC_Os02g35480, LOC_Os02g35500, LOC_Os02g35560, LOC_Os02g35600, LOC_Os02g35700, LOC_Os02g35770, LOC_Os02g35840, LOC_Os02g35900, LOC_Os02g35940, LOC_Os02g35950,
LOC_Os02g36340, LOC_Os02g36380, LOC_Os02g36500, LOC_Os02g36520, LOC_Os02g36570, LOC_Os02g36710, LOC_Os02g36974, LOC_Os02g36990, LOC_Os02g37030, LOC_Os02g37060, LOC_Os02g37070, LOC_Os02g37094, LOC_Os02g37109, LOC_Os02g37150, LOC_Os02g37254, LOC_Os02g37320, LOC_Os02g37430, LOC_Os02g37480, LOC_Os02g37490, LOC_Os02g37862, LOC_Os02g37870, LOC_Os02g38029, LOC_Os02g38060, LOC_Os02g38080, LOC_Os02g38190,
LOC_Os02g38210, LOC_Os02g38240, LOC_Os02g38250, LOC_Os02g38340, LOC_Os02g38440, LOC_Os02g38470, LOC_Os02g38490, LOC_Os02g38820, LOC_Os02g38980, LOC_Os02g39140, LOC_Os02g39160, LOC_Os02g39180, LOC_Os02g39350, LOC_Os02g39360, LOC_Os02g39570, LOC_Os02g39580, LOC_Os02g39630, LOC_Os02g39720, LOC_Os02g39820, LOC_Os02g39830, LOC_Os02g39884, LOC_Os02g39890, LOC_Os02g39930, LOC_Os02g39950, LOC_Os02g39970,
LOC_Os02g40000, LOC_Os02g40260, LOC_Os02g40510, LOC_Os02g40514, LOC_Os02g40680, LOC_Os02g40690, LOC_Os02g40700, LOC_Os02g40800, LOC_Os02g40810, LOC_Os02g40820, LOC_Os02g40860, LOC_Os02g40870, LOC_Os02g40880, LOC_Os02g40890, LOC_Os02g41470, LOC_Os02g41510, LOC_Os02g41590, LOC_Os02g41820, LOC_Os02g41904, LOC_Os02g41954, LOC_Os02g42134, LOC_Os02g42230, LOC_Os02g42290, LOC_Os02g42314, LOC_Os02g42320,
LOC_Os02g42330, LOC_Os02g42406, LOC_Os02g42412, LOC_Os02g42570, LOC_Os02g42580, LOC_Os02g42590, LOC_Os02g42690, LOC_Os02g42700, LOC_Os02g42730, LOC_Os02g42740, LOC_Os02g42880, LOC_Os02g42890, LOC_Os02g42950, LOC_Os02g42960, LOC_Os02g43020, LOC_Os02g43480, LOC_Os02g43500, LOC_Os02g43519, LOC_Os02g43590, LOC_Os02g43600, LOC_Os02g43660.1, LOC_Os02g43720, LOC_Os02g43760, LOC_Os02g43770, LOC_Os02g43830,
LOC_Os02g43870, LOC_Os02g43930, LOC_Os02g44080.1, LOC_Os02g44100, LOC_Os02g44250, LOC_Os02g44290, LOC_Os02g44320, LOC_Os02g44330, LOC_Os02g44500, LOC_Os02g44520, LOC_Os02g44540, LOC_Os02g44630, LOC_Os02g44690, LOC_Os02g44704, LOC_Os02g44820, LOC_Os02g44860, LOC_Os02g44870, LOC_Os02g44870.1, LOC_Os02g44930, LOC_Os02g44980, LOC_Os02g45054, LOC_Os02g45120, LOC_Os02g45200, LOC_Os02g45200.1, LOC_Os02g45225,
LOC_Os02g45420, LOC_Os02g45540, LOC_Os02g45600, LOC_Os02g45650, LOC_Os02g45660, LOC_Os02g45810, LOC_Os02g45820, LOC_Os02g45870, LOC_Os02g45930, LOC_Os02g46130, LOC_Os02g46150, LOC_Os02g46210, LOC_Os02g46440, LOC_Os02g46520, LOC_Os02g46600, LOC_Os02g46640, LOC_Os02g46720, LOC_Os02g46830, LOC_Os02g46956, LOC_Os02g46990, LOC_Os02g47010, LOC_Os02g47140, LOC_Os02g47150, LOC_Os02g47190, LOC_Os02g47280,
LOC_Os02g47310, LOC_Os02g47350, LOC_Os02g47420, LOC_Os02g47570, LOC_Os02g47590, LOC_Os02g47780, LOC_Os02g47840, LOC_Os02g47850, LOC_Os02g47870, LOC_Os02g47940, LOC_Os02g47980, LOC_Os02g48122, LOC_Os02g48130, LOC_Os02g48280, LOC_Os02g48360, LOC_Os02g48390, LOC_Os02g48590, LOC_Os02g48610, LOC_Os02g48660, LOC_Os02g48670, LOC_Os02g48720, LOC_Os02g48730, LOC_Os02g48770, LOC_Os02g48780, LOC_Os02g48820,
LOC_Os02g48840, LOC_Os02g48870, LOC_Os02g48964, LOC_Os02g48980, LOC_Os02g48990, LOC_Os02g49050, LOC_Os02g49140, LOC_Os02g49326, LOC_Os02g49460, LOC_Os02g49530, LOC_Os02g49610, LOC_Os02g49680, LOC_Os02g49700, LOC_Os02g49770, LOC_Os02g49780, LOC_Os02g49820, LOC_Os02g49850, LOC_Os02g49870, LOC_Os02g49980, LOC_Os02g50010, LOC_Os02g50040, LOC_Os02g50230, LOC_Os02g50290, LOC_Os02g50350, LOC_Os02g50372,
LOC_Os02g50560, LOC_Os02g50570, LOC_Os02g50630, LOC_Os02g50640, LOC_Os02g50690, LOC_Os02g50710, LOC_Os02g50830, LOC_Os02g50860, LOC_Os02g50960, LOC_Os02g51070, LOC_Os02g51080, LOC_Os02g51100, LOC_Os02g51300, LOC_Os02g51400, LOC_Os02g51414, LOC_Os02g51450, LOC_Os02g51470, LOC_Os02g51480, LOC_Os02g51540, LOC_Os02g51620, LOC_Os02g51640, LOC_Os02g51700, LOC_Os02g51710, LOC_Os02g51740, LOC_Os02g51790,
LOC_Os02g51820, LOC_Os02g51950, LOC_Os02g51970, LOC_Os02g52000.1, LOC_Os02g52130, LOC_Os02g52140, LOC_Os02g52180, LOC_Os02g52260, LOC_Os02g52270, LOC_Os02g52290, LOC_Os02g52314, LOC_Os02g52360, LOC_Os02g52410, LOC_Os02g52420, LOC_Os02g52430, LOC_Os02g52450, LOC_Os02g52550, LOC_Os02g52744, LOC_Os02g52780, LOC_Os02g52810, LOC_Os02g52820, LOC_Os02g52860, LOC_Os02g52880, LOC_Os02g52900, LOC_Os02g52920,
LOC_Os02g52940, LOC_Os02g52950, LOC_Os02g53060, LOC_Os02g53080, LOC_Os02g53110, LOC_Os02g53320, LOC_Os02g53330, LOC_Os02g53350, LOC_Os02g53580, LOC_Os02g53750, LOC_Os02g53860, LOC_Os02g54060, LOC_Os02g54080, LOC_Os02g54360, LOC_Os02g54470, LOC_Os02g54520, LOC_Os02g54700, LOC_Os02g54710, LOC_Os02g54770, LOC_Os02g54980, LOC_Os02g55000, LOC_Os02g55060, LOC_Os02g55120, LOC_Os02g55134, LOC_Os02g55140,
LOC_Os02g55200, LOC_Os02g55300, LOC_Os02g55340, LOC_Os02g55410, LOC_Os02g55520, LOC_Os02g55610, LOC_Os02g55630, LOC_Os02g55640, LOC_Os02g56020, LOC_Os02g56030, LOC_Os02g56040, LOC_Os02g56110, LOC_Os02g56130, LOC_Os02g56170, LOC_Os02g56219, LOC_Os02g56450, LOC_Os02g56510, LOC_Os02g56560, LOC_Os02g56700, LOC_Os02g56840, LOC_Os02g56940, LOC_Os02g56960, LOC_Os02g56980, LOC_Os02g56990, LOC_Os02g57010,
LOC_Os02g57040, LOC_Os02g57070, LOC_Os02g57150, LOC_Os02g57180, LOC_Os02g57200, LOC_Os02g57240, LOC_Os02g57250, LOC_Os02g57280, LOC_Os02g57330, LOC_Os02g57350, LOC_Os02g57490, LOC_Os02g57540, LOC_Os02g57590, LOC_Os02g57600, LOC_Os02g57630, LOC_Os02g57640, LOC_Os02g57670, LOC_Os02g57720, LOC_Os02g57760, LOC_Os02g57830, LOC_Os02g57854, LOC_Os02g57924, LOC_Os02g57940, LOC_Os02g57990, LOC_Os02g58020,
LOC_Os02g58110, LOC_Os02g58150, LOC_Os02g58220, LOC_Os02g58300, LOC_Os02g58340, LOC_Os02g58450, LOC_Os02g58470, LOC_Os02g58550, LOC_Os02g58670, LOC_Os02g58730, LOC_Os02g58740, LOC_Os03g01130, LOC_Os03g01216, LOC_Os03g01530, LOC_Os03g01660, LOC_Os03g01710, LOC_Os03g01750, LOC_Os03g01770, LOC_Os03g01830, LOC_Os03g01900, LOC_Os03g01910, LOC_Os03g01920, LOC_Os03g01970, LOC_Os03g02030, LOC_Os03g02070,
LOC_Os03g02080, LOC_Os03g02170, LOC_Os03g02200, LOC_Os03g02260, LOC_Os03g02270, LOC_Os03g02290, LOC_Os03g02380.1, LOC_Os03g02390, LOC_Os03g02400, LOC_Os03g02420, LOC_Os03g02480, LOC_Os03g02540, LOC_Os03g02544, LOC_Os03g02640, LOC_Os03g02680, LOC_Os03g02750, LOC_Os03g02771.1, LOC_Os03g02780, LOC_Os03g02860, LOC_Os03g02920, LOC_Os03g02960, LOC_Os03g03020, LOC_Os03g03280, LOC_Os03g03334, LOC_Os03g03334.1,
LOC_Os03g03360, LOC_Os03g03390, LOC_Os03g03400, LOC_Os03g03450, LOC_Os03g03560, LOC_Os03g03630, LOC_Os03g03640, LOC_Os03g03720, LOC_Os03g03770, LOC_Os03g03790, LOC_Os03g03810, LOC_Os03g03820, LOC_Os03g03880, LOC_Os03g03910, LOC_Os03g03930, LOC_Os03g03949, LOC_Os03g04020, LOC_Os03g04030, LOC_Os03g04040, LOC_Os03g04050, LOC_Os03g04070, LOC_Os03g04080, LOC_Os03g04100, LOC_Os03g04169, LOC_Os03g04260,
LOC_Os03g04340, LOC_Os03g04400, LOC_Os03g04430, LOC_Os03g04440, LOC_Os03g04470, LOC_Os03g04490, LOC_Os03g04550, LOC_Os03g04570, LOC_Os03g04590, LOC_Os03g04750, LOC_Os03g04870, LOC_Os03g04960, LOC_Os03g04970, LOC_Os03g05200, LOC_Os03g05210, LOC_Os03g05220, LOC_Os03g05260, LOC_Os03g05290, LOC_Os03g05300, LOC_Os03g05320, LOC_Os03g05334, LOC_Os03g05430, LOC_Os03g05500, LOC_Os03g05520, LOC_Os03g05570,
LOC_Os03g05710, LOC_Os03g05750, LOC_Os03g05780, LOC_Os03g05800, LOC_Os03g05980, LOC_Os03g06040, LOC_Os03g06090, LOC_Os03g06120, LOC_Os03g06120.1, LOC_Os03g06139, LOC_Os03g06240, LOC_Os03g06480, LOC_Os03g06670, LOC_Os03g06710, LOC_Os03g06760, LOC_Os03g06840, LOC_Os03g06980, LOC_Os03g07080, LOC_Os03g07100, LOC_Os03g07104, LOC_Os03g07170, LOC_Os03g07190, LOC_Os03g07290, LOC_Os03g07300, LOC_Os03g07360,
LOC_Os03g07370, LOC_Os03g07380, LOC_Os03g07380.1, LOC_Os03g07400, LOC_Os03g07440, LOC_Os03g07510, LOC_Os03g07570, LOC_Os03g07590.1, LOC_Os03g07800, LOC_Os03g07840, LOC_Os03g07870, LOC_Os03g07910, LOC_Os03g07960, LOC_Os03g07980, LOC_Os03g08020, LOC_Os03g08024, LOC_Os03g08050, LOC_Os03g08059, LOC_Os03g08080, LOC_Os03g08100, LOC_Os03g08114, LOC_Os03g08140, LOC_Os03g08170, LOC_Os03g08280, LOC_Os03g08310,
LOC_Os03g08320, LOC_Os03g08320.1, LOC_Os03g08330, LOC_Os03g08440, LOC_Os03g08450, LOC_Os03g08480, LOC_Os03g08500, LOC_Os03g08550, LOC_Os03g08570, LOC_Os03g08580, LOC_Os03g08620, LOC_Os03g08710, LOC_Os03g08834, LOC_Os03g08840, LOC_Os03g08850, LOC_Os03g08870, LOC_Os03g08930, LOC_Os03g08980, LOC_Os03g09080, LOC_Os03g09210, LOC_Os03g09230, LOC_Os03g09250, LOC_Os03g09920, LOC_Os03g10030, LOC_Os03g10060,
LOC_Os03g10070, LOC_Os03g10120, LOC_Os03g10150, LOC_Os03g10180, LOC_Os03g10200, LOC_Os03g10340, LOC_Os03g10350, LOC_Os03g10370, LOC_Os03g10460, LOC_Os03g10500, LOC_Os03g10510, LOC_Os03g10860, LOC_Os03g10870, LOC_Os03g10890, LOC_Os03g10930, LOC_Os03g10990, LOC_Os03g11050, LOC_Os03g11100, LOC_Os03g11120, LOC_Os03g11210, LOC_Os03g11230, LOC_Os03g11250, LOC_Os03g11260, LOC_Os03g11340, LOC_Os03g11480,
LOC_Os03g11540, LOC_Os03g11550, LOC_Os03g11700, LOC_Os03g11950, LOC_Os03g11960, LOC_Os03g11990, LOC_Os03g12020, LOC_Os03g12238, LOC_Os03g12390, LOC_Os03g12430, LOC_Os03g12450, LOC_Os03g12460, LOC_Os03g12560, LOC_Os03g12620, LOC_Os03g12630, LOC_Os03g12670, LOC_Os03g12810, LOC_Os03g12820, LOC_Os03g12879, LOC_Os03g12900, LOC_Os03g12910, LOC_Os03g12990, LOC_Os03g13000, LOC_Os03g13170, LOC_Os03g13190,
LOC_Os03g13220, LOC_Os03g13300, LOC_Os03g13370, LOC_Os03g13380, LOC_Os03g13460, LOC_Os03g13490, LOC_Os03g13540, LOC_Os03g13614, LOC_Os03g13730, LOC_Os03g13760, LOC_Os03g13800, LOC_Os03g13984, LOC_Os03g14120, LOC_Os03g14150, LOC_Os03g14180, LOC_Os03g14250, LOC_Os03g14260, LOC_Os03g14290, LOC_Os03g14370, LOC_Os03g14450, LOC_Os03g14530, LOC_Os03g14540, LOC_Os03g14580, LOC_Os03g14590, LOC_Os03g14610,
LOC_Os03g14890, LOC_Os03g15050, LOC_Os03g15080, LOC_Os03g15110, LOC_Os03g15120, LOC_Os03g15240, LOC_Os03g15340.1, LOC_Os03g15350, LOC_Os03g15380, LOC_Os03g15480, LOC_Os03g15590, LOC_Os03g15700, LOC_Os03g15740, LOC_Os03g15870, LOC_Os03g15900, LOC_Os03g15910, LOC_Os03g15920, LOC_Os03g15940, LOC_Os03g15950, LOC_Os03g16000, LOC_Os03g16070, LOC_Os03g16120, LOC_Os03g16130, LOC_Os03g16210, LOC_Os03g16470,
LOC_Os03g16600, LOC_Os03g16700, LOC_Os03g16780, LOC_Os03g16860, LOC_Os03g16870, LOC_Os03g16874, LOC_Os03g16890, LOC_Os03g16910, LOC_Os03g16980, LOC_Os03g17060, LOC_Os03g17070, LOC_Os03g17100, LOC_Os03g17120, LOC_Os03g17140, LOC_Os03g17220, LOC_Os03g17240, LOC_Os03g17440, LOC_Os03g17450, LOC_Os03g17520, LOC_Os03g17560, LOC_Os03g17580, LOC_Os03g17660, LOC_Os03g17680, LOC_Os03g17690, LOC_Os03g17710,
LOC_Os03g17790, LOC_Os03g17810, LOC_Os03g17860, LOC_Os03g17910, LOC_Os03g17950, LOC_Os03g17980, LOC_Os03g18020, LOC_Os03g18070, LOC_Os03g18110, LOC_Os03g18150, LOC_Os03g18180, LOC_Os03g18210, LOC_Os03g18230, LOC_Os03g18400, LOC_Os03g18420, LOC_Os03g18490, LOC_Os03g18500, LOC_Os03g18510, LOC_Os03g18520, LOC_Os03g18560, LOC_Os03g18570, LOC_Os03g18580, LOC_Os03g18590, LOC_Os03g18640, LOC_Os03g18690,
LOC_Os03g18720, LOC_Os03g18810, LOC_Os03g18830, LOC_Os03g18850, LOC_Os03g18940, LOC_Os03g18980, LOC_Os03g19059, LOC_Os03g19090, LOC_Os03g19270, LOC_Os03g19280, LOC_Os03g19290, LOC_Os03g19300, LOC_Os03g19380, LOC_Os03g19390, LOC_Os03g19400, LOC_Os03g19410, LOC_Os03g19452, LOC_Os03g19500, LOC_Os03g19510, LOC_Os03g19520, LOC_Os03g19560, LOC_Os03g19650, LOC_Os03g19670, LOC_Os03g19680, LOC_Os03g19720,
LOC_Os03g19870, LOC_Os03g19890, LOC_Os03g19920, LOC_Os03g20100, LOC_Os03g20120, LOC_Os03g20170, LOC_Os03g20290, LOC_Os03g20300, LOC_Os03g20440, LOC_Os03g20470, LOC_Os03g20520, LOC_Os03g20630, LOC_Os03g20630.1, LOC_Os03g20640, LOC_Os03g20700, LOC_Os03g20730, LOC_Os03g20750, LOC_Os03g20860, LOC_Os03g21040, LOC_Os03g21080, LOC_Os03g21160, LOC_Os03g21370, LOC_Os03g21380, LOC_Os03g21460, LOC_Os03g21510,
LOC_Os03g21520, LOC_Os03g21530, LOC_Os03g21550, LOC_Os03g21664, LOC_Os03g21720, LOC_Os03g21800, LOC_Os03g21820, LOC_Os03g21830, LOC_Os03g21840, LOC_Os03g21900, LOC_Os03g21940, LOC_Os03g21970, LOC_Os03g21980, LOC_Os03g22180, LOC_Os03g22330, LOC_Os03g22340, LOC_Os03g22370, LOC_Os03g22430, LOC_Os03g22450, LOC_Os03g22460, LOC_Os03g22510, LOC_Os03g22690, LOC_Os03g22730, LOC_Os03g22740, LOC_Os03g22780,
LOC_Os03g22790, LOC_Os03g22810, LOC_Os03g22820, LOC_Os03g22830, LOC_Os03g22880, LOC_Os03g22950, LOC_Os03g23010.1, LOC_Os03g23970, LOC_Os03g23980, LOC_Os03g24020, LOC_Os03g24060, LOC_Os03g24100, LOC_Os03g24184, LOC_Os03g24460, LOC_Os03g24560, LOC_Os03g24580, LOC_Os03g24590, LOC_Os03g24600, LOC_Os03g24830, LOC_Os03g24900, LOC_Os03g24920, LOC_Os03g24930, LOC_Os03g25050, LOC_Os03g25400, LOC_Os03g25760,
LOC_Os03g25940, LOC_Os03g25960, LOC_Os03g26210, LOC_Os03g26229, LOC_Os03g26450, LOC_Os03g26460, LOC_Os03g26791, LOC_Os03g26820, LOC_Os03g26860, LOC_Os03g26960, LOC_Os03g26970, LOC_Os03g27080, LOC_Os03g27230, LOC_Os03g27260, LOC_Os03g27290, LOC_Os03g27320, LOC_Os03g27390, LOC_Os03g27450, LOC_Os03g27460, LOC_Os03g27770, LOC_Os03g27830, LOC_Os03g28190, LOC_Os03g28330, LOC_Os03g28389, LOC_Os03g28400,
LOC_Os03g28410, LOC_Os03g28420, LOC_Os03g28940, LOC_Os03g29170, LOC_Os03g29180, LOC_Os03g29184, LOC_Os03g29260, LOC_Os03g29360, LOC_Os03g29460, LOC_Os03g29680, LOC_Os03g29740, LOC_Os03g29750, LOC_Os03g29770, LOC_Os03g29830, LOC_Os03g29850, LOC_Os03g29910, LOC_Os03g29920, LOC_Os03g29920.1, LOC_Os03g30092, LOC_Os03g30260, LOC_Os03g30430, LOC_Os03g30530, LOC_Os03g30550, LOC_Os03g30570, LOC_Os03g30790,
LOC_Os03g30830, LOC_Os03g30934, LOC_Os03g31090, LOC_Os03g31130, LOC_Os03g31134, LOC_Os03g31140, LOC_Os03g31170, LOC_Os03g31310, LOC_Os03g31490, LOC_Os03g31679, LOC_Os03g31706, LOC_Os03g32170, LOC_Os03g32270, LOC_Os03g32270.1, LOC_Os03g32302, LOC_Os03g32314, LOC_Os03g32420, LOC_Os03g32499, LOC_Os03g32790, LOC_Os03g33090.1, LOC_Os03g34040, LOC_Os03g36560, LOC_Os03g36650, LOC_Os03g36730, LOC_Os03g36790,
LOC_Os03g36910, LOC_Os03g36960, LOC_Os03g37260, LOC_Os03g37270, LOC_Os03g37570, LOC_Os03g37830, LOC_Os03g37864, LOC_Os03g37970, LOC_Os03g37984, LOC_Os03g38000, LOC_Os03g38120, LOC_Os03g38260, LOC_Os03g38359, LOC_Os03g38490, LOC_Os03g38520, LOC_Os03g38790, LOC_Os03g38950, LOC_Os03g38960, LOC_Os03g38970, LOC_Os03g38980, LOC_Os03g38990, LOC_Os03g39020, LOC_Os03g39610, LOC_Os03g39820, LOC_Os03g39860,
LOC_Os03g40000, LOC_Os03g40010, LOC_Os03g40069, LOC_Os03g40070, LOC_Os03g40100, LOC_Os03g40180, LOC_Os03g40260, LOC_Os03g40310, LOC_Os03g40550, LOC_Os03g40670, LOC_Os03g40920, LOC_Os03g41080, LOC_Os03g41130, LOC_Os03g41200, LOC_Os03g41419, LOC_Os03g41510, LOC_Os03g41612, LOC_Os03g42110, LOC_Os03g42130, LOC_Os03g42220, LOC_Os03g42280, LOC_Os03g42320, LOC_Os03g42440, LOC_Os03g42480, LOC_Os03g42799,
LOC_Os03g43020, LOC_Os03g43430, LOC_Os03g43590, LOC_Os03g43850, LOC_Os03g43860, LOC_Os03g43910, LOC_Os03g44010, LOC_Os03g44020, LOC_Os03g44290, LOC_Os03g44420, LOC_Os03g44450, LOC_Os03g44530, LOC_Os03g44560, LOC_Os03g44580, LOC_Os03g44620, LOC_Os03g44650, LOC_Os03g44660, LOC_Os03g44820, LOC_Os03g45220, LOC_Os03g45280, LOC_Os03g45344, LOC_Os03g45370, LOC_Os03g45400, LOC_Os03g45710, LOC_Os03g45730,
LOC_Os03g45760, LOC_Os03g45779, LOC_Os03g46219, LOC_Os03g46310, LOC_Os03g46340, LOC_Os03g46390, LOC_Os03g46440, LOC_Os03g46480, LOC_Os03g46490, LOC_Os03g46600, LOC_Os03g46610, LOC_Os03g46640, LOC_Os03g46681, LOC_Os03g46710, LOC_Os03g46730, LOC_Os03g46750, LOC_Os03g46770, LOC_Os03g46910, LOC_Os03g47050, LOC_Os03g47120, LOC_Os03g47210, LOC_Os03g47280, LOC_Os03g47550, LOC_Os03g47610, LOC_Os03g47770,
LOC_Os03g47780, LOC_Os03g47800, LOC_Os03g47830, LOC_Os03g47930, LOC_Os03g47949, LOC_Os03g47960, LOC_Os03g48050, LOC_Os03g48060, LOC_Os03g48080, LOC_Os03g48110, LOC_Os03g48140, LOC_Os03g48380, LOC_Os03g48390, LOC_Os03g48480, LOC_Os03g48830, LOC_Os03g48840, LOC_Os03g48850, LOC_Os03g48930, LOC_Os03g48950, LOC_Os03g48960, LOC_Os03g49150, LOC_Os03g49190, LOC_Os03g49210, LOC_Os03g49220, LOC_Os03g49230,
LOC_Os03g49430, LOC_Os03g49464, LOC_Os03g49480, LOC_Os03g49485, LOC_Os03g49490, LOC_Os03g49510, LOC_Os03g49570, LOC_Os03g49600, LOC_Os03g49610, LOC_Os03g49700, LOC_Os03g49710, LOC_Os03g49730, LOC_Os03g50030, LOC_Os03g50040, LOC_Os03g50070, LOC_Os03g50080, LOC_Os03g50160, LOC_Os03g50220, LOC_Os03g50270, LOC_Os03g50290, LOC_Os03g50310, LOC_Os03g50350, LOC_Os03g50440, LOC_Os03g50480, LOC_Os03g50510,
LOC_Os03g50530, LOC_Os03g50540, LOC_Os03g50620, LOC_Os03g50885, LOC_Os03g50960, LOC_Os03g51020, LOC_Os03g51080, LOC_Os03g51160, LOC_Os03g51200, LOC_Os03g51240, LOC_Os03g51380, LOC_Os03g51390, LOC_Os03g51459, LOC_Os03g51510, LOC_Os03g51550, LOC_Os03g51610, LOC_Os03g51640, LOC_Os03g51700, LOC_Os03g51880, LOC_Os03g51960, LOC_Os03g51984, LOC_Os03g52000, LOC_Os03g52120, LOC_Os03g52310, LOC_Os03g52370,
LOC_Os03g52390, LOC_Os03g52450, LOC_Os03g52490, LOC_Os03g52630, LOC_Os03g52650, LOC_Os03g52690, LOC_Os03g52720, LOC_Os03g52730, LOC_Os03g52780, LOC_Os03g52840, LOC_Os03g52910, LOC_Os03g52920, LOC_Os03g52940, LOC_Os03g52970, LOC_Os03g52980, LOC_Os03g53000, LOC_Os03g53020, LOC_Os03g53050, LOC_Os03g53080, LOC_Os03g53110, LOC_Os03g53150, LOC_Os03g53190, LOC_Os03g53270, LOC_Os03g53310, LOC_Os03g53400,
LOC_Os03g53530, LOC_Os03g53580, LOC_Os03g53600, LOC_Os03g53650, LOC_Os03g53670, LOC_Os03g53845, LOC_Os03g53860, LOC_Os03g53880, LOC_Os03g53900, LOC_Os03g53920, LOC_Os03g53950, LOC_Os03g54050, LOC_Os03g54100, LOC_Os03g54621, LOC_Os03g54790, LOC_Os03g54890, LOC_Os03g54910, LOC_Os03g54980, LOC_Os03g55090, LOC_Os03g55100, LOC_Os03g55110, LOC_Os03g55120, LOC_Os03g55140, LOC_Os03g55150, LOC_Os03g55200,
LOC_Os03g55280, LOC_Os03g55290, LOC_Os03g55300, LOC_Os03g55310, LOC_Os03g55350, LOC_Os03g55420, LOC_Os03g55430, LOC_Os03g55470, LOC_Os03g55570, LOC_Os03g55600, LOC_Os03g55630, LOC_Os03g55640, LOC_Os03g55720, LOC_Os03g55730, LOC_Os03g55776, LOC_Os03g55840, LOC_Os03g55850, LOC_Os03g55870, LOC_Os03g55920, LOC_Os03g55930, LOC_Os03g55950, LOC_Os03g56190, LOC_Os03g56241, LOC_Os03g56300, LOC_Os03g56310,
LOC_Os03g56330, LOC_Os03g56380, LOC_Os03g56410, LOC_Os03g56460, LOC_Os03g56580, LOC_Os03g56590, LOC_Os03g56610, LOC_Os03g56660, LOC_Os03g56670, LOC_Os03g56782, LOC_Os03g56800, LOC_Os03g56820, LOC_Os03g57040, LOC_Os03g57050, LOC_Os03g57120, LOC_Os03g57130, LOC_Os03g57160, LOC_Os03g57170, LOC_Os03g57200, LOC_Os03g57200.1, LOC_Os03g57290, LOC_Os03g57349, LOC_Os03g57420, LOC_Os03g57460, LOC_Os03g57580,
LOC_Os03g57600, LOC_Os03g57750, LOC_Os03g57760, LOC_Os03g57840, LOC_Os03g58020, LOC_Os03g58040, LOC_Os03g58050, LOC_Os03g58090, LOC_Os03g58130, LOC_Os03g58150, LOC_Os03g58204, LOC_Os03g58430, LOC_Os03g58480, LOC_Os03g58530, LOC_Os03g58590, LOC_Os03g58620, LOC_Os03g58720, LOC_Os03g58764, LOC_Os03g58780, LOC_Os03g58820, LOC_Os03g58960, LOC_Os03g59020, LOC_Os03g59170, LOC_Os03g59180, LOC_Os03g59220,
LOC_Os03g59225, LOC_Os03g59300, LOC_Os03g59310, LOC_Os03g59340, LOC_Os03g59580, LOC_Os03g59610, LOC_Os03g59700, LOC_Os03g59720, LOC_Os03g59774, LOC_Os03g60080, LOC_Os03g60090, LOC_Os03g60100, LOC_Os03g60180, LOC_Os03g60250, LOC_Os03g60260, LOC_Os03g60300, LOC_Os03g60350, LOC_Os03g60360, LOC_Os03g60380, LOC_Os03g60390, LOC_Os03g60400, LOC_Os03g60480, LOC_Os03g60530, LOC_Os03g60560, LOC_Os03g60570,
LOC_Os03g60589, LOC_Os03g60589.1, LOC_Os03g60620, LOC_Os03g60700, LOC_Os03g60720, LOC_Os03g60740, LOC_Os03g60750, LOC_Os03g60760, LOC_Os03g60840, LOC_Os03g60920, LOC_Os03g60950, LOC_Os03g61010, LOC_Os03g61019, LOC_Os03g61040, LOC_Os03g61060, LOC_Os03g61090, LOC_Os03g61140, LOC_Os03g61200, LOC_Os03g61220, LOC_Os03g61260, LOC_Os03g61360, LOC_Os03g61490, LOC_Os03g61500, LOC_Os03g61540, LOC_Os03g61570,
LOC_Os03g61600, LOC_Os03g61630, LOC_Os03g61680, LOC_Os03g61690, LOC_Os03g61710, LOC_Os03g61740, LOC_Os03g61780, LOC_Os03g61810, LOC_Os03g61930, LOC_Os03g61960, LOC_Os03g61960.1, LOC_Os03g61970, LOC_Os03g61990, LOC_Os03g62260, LOC_Os03g62280, LOC_Os03g62370, LOC_Os03g62420, LOC_Os03g62600.1, LOC_Os03g62630, LOC_Os03g63074, LOC_Os03g63090, LOC_Os03g63140, LOC_Os03g63380, LOC_Os03g63390, LOC_Os03g63400,
LOC_Os03g63410, LOC_Os03g63420, LOC_Os03g63430, LOC_Os03g63450, LOC_Os03g63480, LOC_Os03g63490, LOC_Os03g63540, LOC_Os03g63550, LOC_Os03g63680, LOC_Os03g63690, LOC_Os03g63700, LOC_Os03g63710, LOC_Os03g63730, LOC_Os03g63750, LOC_Os03g63770, LOC_Os03g63860, LOC_Os03g63920, LOC_Os03g63930, LOC_Os03g63950, LOC_Os03g63999, LOC_Os03g64010, LOC_Os03g64020, LOC_Os03g64030, LOC_Os03g64050, LOC_Os03g64110,
LOC_Os03g64140, LOC_Os03g64210, LOC_Os03g64320, LOC_Os03g64400, LOC_Os04g01240, LOC_Os04g01250, LOC_Os04g01290, LOC_Os04g01310, LOC_Os04g01500, LOC_Os04g01510, LOC_Os04g01530, LOC_Os04g01540, LOC_Os04g01570, LOC_Os04g01780, LOC_Os04g02110, LOC_Os04g02150, LOC_Os04g02354, LOC_Os04g02670, LOC_Os04g02680, LOC_Os04g02730, LOC_Os04g02820, LOC_Os04g02830, LOC_Os04g02870, LOC_Os04g03810, LOC_Os04g04030,
LOC_Os04g04254, LOC_Os04g04320, LOC_Os04g05010, LOC_Os04g06520, LOC_Os04g06770, LOC_Os04g08034, LOC_Os04g08310, LOC_Os04g08340, LOC_Os04g08450, LOC_Os04g09530, LOC_Os04g09570, LOC_Os04g11524, LOC_Os04g11830, LOC_Os04g12744, LOC_Os04g14410, LOC_Os04g16450, LOC_Os04g16680, LOC_Os04g16732, LOC_Os04g16734, LOC_Os04g16820, LOC_Os04g16830, LOC_Os04g16866, LOC_Os04g16874, LOC_Os04g17050, LOC_Os04g17064,
LOC_Os04g17479, LOC_Os04g17700, LOC_Os04g18200, LOC_Os04g19684, LOC_Os04g20220, LOC_Os04g20280, LOC_Os04g20330, LOC_Os04g20590, LOC_Os04g20810, LOC_Os04g20920, LOC_Os04g21600, LOC_Os04g21710, LOC_Os04g22390, LOC_Os04g22870, LOC_Os04g23580, LOC_Os04g23820, LOC_Os04g24140, LOC_Os04g24410, LOC_Os04g24520, LOC_Os04g25410, LOC_Os04g25740, LOC_Os04g26910, LOC_Os04g27860, LOC_Os04g28100, LOC_Os04g28180,
LOC_Os04g28250.1, LOC_Os04g28260, LOC_Os04g28420, LOC_Os04g30740, LOC_Os04g30760, LOC_Os04g30780, LOC_Os04g30880, LOC_Os04g30910, LOC_Os04g31010, LOC_Os04g31120, LOC_Os04g31240, LOC_Os04g31320, LOC_Os04g31340, LOC_Os04g31410, LOC_Os04g31520, LOC_Os04g31700, LOC_Os04g31804, LOC_Os04g31820, LOC_Os04g31910, LOC_Os04g31924, LOC_Os04g31950, LOC_Os04g32030, LOC_Os04g32110, LOC_Os04g32330, LOC_Os04g32550,
LOC_Os04g32650, LOC_Os04g32670, LOC_Os04g32710, LOC_Os04g32820, LOC_Os04g32840, LOC_Os04g33030, LOC_Os04g33050, LOC_Os04g33060, LOC_Os04g33080, LOC_Os04g33110, LOC_Os04g33220, LOC_Os04g33240, LOC_Os04g33280, LOC_Os04g33390, LOC_Os04g33440, LOC_Os04g33470, LOC_Os04g33510, LOC_Os04g33590, LOC_Os04g33630, LOC_Os04g33740, LOC_Os04g33749, LOC_Os04g33820, LOC_Os04g33830, LOC_Os04g33880, LOC_Os04g33900,
LOC_Os04g33950, LOC_Os04g34100, LOC_Os04g34240, LOC_Os04g34600, LOC_Os04g34620, LOC_Os04g34630, LOC_Os04g34930, LOC_Os04g34940, LOC_Os04g34976, LOC_Os04g35090, LOC_Os04g35100, LOC_Os04g35160, LOC_Os04g35170, LOC_Os04g35180, LOC_Os04g35220, LOC_Os04g35240, LOC_Os04g35290, LOC_Os04g35300, LOC_Os04g35540, LOC_Os04g35560, LOC_Os04g35570, LOC_Os04g35900, LOC_Os04g36570, LOC_Os04g36660, LOC_Os04g36760,
LOC_Os04g36800, LOC_Os04g36820, LOC_Os04g36859, LOC_Os04g36890, LOC_Os04g37430, LOC_Os04g37490, LOC_Os04g37510, LOC_Os04g37580, LOC_Os04g37690, LOC_Os04g37700, LOC_Os04g37770, LOC_Os04g37880, LOC_Os04g37920, LOC_Os04g38310, LOC_Os04g38390, LOC_Os04g38410, LOC_Os04g38420, LOC_Os04g38600, LOC_Os04g38610, LOC_Os04g38610.1, LOC_Os04g38620, LOC_Os04g38680, LOC_Os04g38690, LOC_Os04g38750, LOC_Os04g38870,
LOC_Os04g38900, LOC_Os04g38950, LOC_Os04g38970, LOC_Os04g39010, LOC_Os04g39020, LOC_Os04g39020.1, LOC_Os04g39054, LOC_Os04g39150, LOC_Os04g39170, LOC_Os04g39440, LOC_Os04g39444, LOC_Os04g39700, LOC_Os04g39970, LOC_Os04g40040.1, LOC_Os04g40050, LOC_Os04g40080, LOC_Os04g40180, LOC_Os04g40190, LOC_Os04g40300, LOC_Os04g40320, LOC_Os04g40410, LOC_Os04g40550, LOC_Os04g40630, LOC_Os04g40650, LOC_Os04g40680,
LOC_Os04g40700, LOC_Os04g40840, LOC_Os04g40850, LOC_Os04g40860, LOC_Os04g40874, LOC_Os04g40950, LOC_Os04g41040, LOC_Os04g41100, LOC_Os04g41150, LOC_Os04g41160, LOC_Os04g41260, LOC_Os04g41300, LOC_Os04g41340, LOC_Os04g41500, LOC_Os04g41540, LOC_Os04g41560, LOC_Os04g41580, LOC_Os04g41700, LOC_Os04g41860, LOC_Os04g41900, LOC_Os04g41910, LOC_Os04g41920, LOC_Os04g42000, LOC_Os04g42040, LOC_Os04g42250
